# Hermansky-Pudlak syndrome

Organism: Homo sapiens
Source: Rat Genome Database disease ontology annotations
Evidence codes: EXP inferred from experiment; IAGP association of genotype and phenotype; IEP expression pattern; ISO sequence orthology; ISS sequence or structural similarity

A syndrome characterized by oculocutaneous albinism, bleeding problems due to platelet storage pool defect, visual impairment and lysosomal accumulation of ceroid lipofuscin.

Genes annotated directly (13):
- HPS5 (HPS5 biogenesis of lysosomal organelles complex 2 subunit 2): EXP from CTD; IAGP from ClinVar PMID:12548288; IAGP PMID:15296495; 1 more
- HPS3 (HPS3 biogenesis of lysosomal organelles complex 2 subunit 1): EXP from CTD; IAGP from ClinVar; IAGP PMID:11455388; 6 more
- BLOC1S3 (biogenesis of lysosomal organelles complex 1 subunit 3): EXP from CTD; IAGP from ClinVar PMID:25741868
- CXCR4 (C-X-C motif chemokine receptor 4): disease progression, IEP PMID:25347450
- HPS4 (HPS4 biogenesis of lysosomal organelles complex 3 subunit 2): EXP from CTD; IAGP from ClinVar; IAGP PMID:11836498; 4 more
- CCL5 (C-C motif chemokine ligand 5): IEP PMID:19729668
- AP3D1 (adaptor related protein complex 3 subunit delta 1): EXP from CTD
- DTNBP1 (dystrobrevin binding protein 1): EXP from CTD; ISO PMID:12923531
- RAB38 (RAB38, member RAS oncogene family): ISO PMID:19897744
- BLOC1S6 (biogenesis of lysosomal organelles complex 1 subunit 6): EXP from CTD; IAGP from ClinVar PMID:10610180; IAGP from ClinVar PMID:25741868
- HPS1 (HPS1 biogenesis of lysosomal organelles complex 3 subunit 1): IAGP from ClinVar; IAGP from ClinVar PMID:10631210; IAGP from ClinVar PMID:10971344; 15 more
- HPS6 (HPS6 biogenesis of lysosomal organelles complex 2 subunit 3): EXP from CTD; IAGP from ClinVar; IAGP from ClinVar PMID:12548288; 5 more
- AP3B1 (adaptor related protein complex 3 subunit beta 1): IAGP from ClinVar; IAGP PMID:12125811; IAGP from ClinVar PMID:16507770; 3 more

Genes annotated directly: ISS from MouseDO (6):
- BLOC1S5 (biogenesis of lysosomal organelles complex 1 subunit 5)
- SLC7A11 (solute carrier family 7 member 11)
- BLOC1S4 (biogenesis of lysosomal organelles complex 1 subunit 4)
- VPS33A (VPS33A core subunit of CORVET and HOPS complexes)
- KXD1 (KxDL motif containing 1)
- RABGGTA (Rab geranylgeranyltransferase subunit alpha)

Further genes annotated to more specific terms (2):
ETV6, RAB27A

Identifier: DOID:3753
Synonyms: Hermanski-Pudlak syndrome; HPS
Parent terms: is a platelet storage pool deficiency; is a Inherited Blood Coagulation Disease; is a Syndromic Oculocutaneous Albinism
Child terms with annotated genes: Hermansky-Pudlak syndrome 1 (9); Hermansky-Pudlak syndrome 2 (2); Hermansky-Pudlak syndrome 3 (1); Hermansky-Pudlak syndrome 4 (1); Hermansky-Pudlak syndrome 5 (1); Hermansky-Pudlak syndrome 6 (1); Hermansky-Pudlak syndrome 7 (1); Hermansky-Pudlak syndrome 8 (1); Hermansky-Pudlak syndrome 9 (1); Hermansky-Pudlak syndrome 10 (1); Hermansky-Pudlak syndrome 11 (1)
